# MP_INCREASED_FETAL_WEIGHT

Organism: Mus musculus
Source: MSigDB 2026.2.Mm, Mammalian Phenotype Ontology

increase in the weight of a fetus compared to controls (sensu Mus: from E14 through birth)

Members (6):
- Prl7b1 (prolactin family 7, subfamily b, member 1)
- Pdpn (podoplanin)
- Amer1 (APC membrane recruitment 1)
- Igf2 (insulin-like growth factor 2)
- Igf2r (insulin-like growth factor 2 receptor)
- Fes (Fes proto-oncogene, tyrosine kinase)

Exact source: MP:0009432
